Organism: Homo sapiens
Source: miEAA, GO Annotations indirect mature

microRNAs (112):
hsa-miR-5193 hsa-miR-6742-3p hsa-miR-511-3p hsa-miR-3127-5p hsa-miR-1343-3p hsa-miR-6825-5p hsa-miR-4467 hsa-miR-3183 hsa-miR-675-3p hsa-miR-6845-3p hsa-miR-18a-3p hsa-miR-7106-5p hsa-miR-4516 hsa-miR-4680-5p hsa-miR-146a-5p hsa-miR-148b-3p hsa-miR-6844 hsa-miR-6887-5p hsa-miR-3924 hsa-miR-148a-3p hsa-miR-525-3p hsa-miR-6749-3p hsa-miR-190a-3p hsa-miR-8072 hsa-miR-127-5p
hsa-miR-331-3p hsa-miR-4531 hsa-miR-29b-3p hsa-miR-152-3p hsa-miR-6787-5p hsa-miR-30d-3p hsa-miR-4508 hsa-miR-4434 hsa-miR-218-5p hsa-miR-5703 hsa-miR-6852-3p hsa-miR-6721-5p hsa-miR-6885-3p hsa-miR-4723-3p hsa-miR-6775-5p hsa-miR-4787-5p hsa-miR-146b-5p hsa-miR-6890-3p hsa-miR-520f-3p hsa-miR-7704 hsa-miR-6894-3p hsa-miR-3180-3p hsa-miR-524-3p hsa-miR-30e-3p hsa-miR-223-5p
hsa-miR-7111-3p hsa-miR-6792-3p hsa-miR-6727-5p hsa-miR-1207-5p hsa-miR-637 hsa-miR-3960 hsa-miR-6870-5p hsa-miR-7153-5p hsa-miR-129-5p hsa-miR-765 hsa-miR-297 hsa-miR-3194-5p hsa-miR-6818-5p hsa-miR-130b-5p hsa-miR-3124-3p hsa-miR-3140-3p hsa-miR-92a-3p hsa-miR-1909-3p hsa-miR-939-3p hsa-miR-302c-3p hsa-miR-1236-3p hsa-miR-5010-3p hsa-miR-147a hsa-miR-4666b hsa-miR-6885-5p
hsa-miR-6895-5p hsa-miR-586 hsa-miR-6722-3p hsa-miR-6816-5p hsa-miR-6867-5p hsa-miR-6795-5p hsa-miR-7152-5p hsa-miR-744-5p hsa-miR-4276 hsa-miR-4723-5p hsa-miR-205-3p hsa-miR-5698 hsa-miR-7111-5p hsa-miR-1908-5p hsa-miR-3180 hsa-miR-5011-5p hsa-miR-3196 hsa-miR-328-5p hsa-miR-3909 hsa-miR-7110-3p hsa-miR-4691-5p hsa-miR-1247-3p hsa-miR-486-3p hsa-miR-132-3p hsa-miR-4753-3p
hsa-miR-4279 hsa-miR-7109-5p hsa-miR-663a hsa-miR-3074-5p hsa-miR-30a-3p hsa-miR-5090 hsa-miR-6769b-3p hsa-miR-4763-3p hsa-miR-3918 hsa-miR-6829-5p hsa-miR-567 hsa-miR-6783-3p

microRNA set: axon ensheathment (GO:0008366)
